Organism: Homo sapiens
Source: CellMarker 2.0
Tissue: Peripheral blood
Condition: Hepatocellular Cancer

Marker genes (1):
- IL2RA (interleukin 2 receptor subunit alpha): reported as CD25; experiment (PMID 33145436)

Cell type: Regulatory T(Treg) cell, Peripheral blood, Hepatocellular Cancer
Cell Ontology: CL:0000815
Papers: The identification and functional analysis of CD8+PD-1+CD161+ T cells in hepatocellular carcinoma. NPJ precision oncology 2020 (PMID 33145436)
